Trophoblast cells
Homo sapiens, PanglaoDB

Organ: Embryo
Germ layer: Zygote

Canonical markers (5):
ERVFRD-1, HLA-G, KRT7, PARP1, PERP

Other markers (26):
ELF5, DLX3, LIF, ACKR2, ADAM19, CGB3, HOPX, SIGLEC6, HAND1, PHLDA2, CYP24A1, TTPA, S100P, CD4, TNFRSF9, STAR, INHBA, MLANA, IGF2, SIRT1, GCM1, CDX2, ASCL2, PTHLH, SERPINE1,
TFEB
